leukoencephalopathy with vanishing white matter
Xenopus laevis, Alliance of Genome Resources disease annotations

A leukodystrophy characterized by variable neurologic features resulting from deficiency in astrocyte maturation, including progressive cerebellar ataxia, spasticity, and cognitive impairment associated with white matter lesions on brain imaging with onset from early infancy to adulthood.

Identifier: DOID:0060868
Synonyms: CACH; CACH/VWM; childhood ataxia with central nervous system hypomyelination; childhood ataxia with central nervous system hypomyelinization; VANISHING WHITE MATTER DISEASE; vanishing white matter leukodystrophy
Parent terms: is a autosomal recessive disease; is a leukodystrophy; is a ovarian disease; is a Leukoencephalopathies
Child terms with annotated genes: leukoencephalopathy with vanishing white matter 5 (1); leukoencephalopathy with vanishing white matter 4 (1); leukoencephalopathy with vanishing white matter 3 (1); leukoencephalopathy with vanishing white matter 2 (2); leukoencephalopathy with vanishing white matter 1 (2)
Evidence codes: IEA electronic annotation

Associated genes (3):
- eif2b2.L (eukaryotic translation initiation factor 2B subunit beta L homeolog): implicated via orthology, IEA based on EIF2B2 (Hsa)
- eif2b5.S (eukaryotic translation initiation factor 2B subunit epsilon S homeolog): implicated via orthology, IEA based on EIF2B5 (Hsa)
- eif2b2.S (eukaryotic translation initiation factor 2B subunit beta S homeolog): implicated via orthology, IEA based on EIF2B2 (Hsa)

Further genes annotated to more specific terms (4):
- eif2b1.L (eukaryotic translation initiation factor 2B subunit alpha L homeolog)
- eif2b1.S (eukaryotic translation initiation factor 2B subunit alpha S homeolog)
- eif2b3.L (eukaryotic translation initiation factor 2B subunit gamma L homeolog)
- eif2b4.L (eukaryotic translation initiation factor 2B subunit delta L homeolog)
